# mitral valve prolapse

Organism: Rattus norvegicus
Source: Rat Genome Database disease ontology annotations
Evidence codes: ISO sequence orthology; ISS sequence or structural similarity

A mitral valve disease where one or both of the cusps of the mitral valve bulge or collapse backward in the left atrium during systole.

Genes annotated directly (30):
- Ace (angiotensin I converting enzyme): ISO from GAD PMID:15118671 | severity, ISO PMID:17379330
- Agt (angiotensinogen): ISO from GAD PMID:15118671 | severity, ISO PMID:17379330
- Arvcf (ARVCF, delta catenin family member): ISO from ClinVar PMID:25741868
- Col5a1 (collagen type V alpha 1 chain): ISO from ClinVar PMID:25741868
- Dchs1 (dachsous cadherin-related 1): ISS from MouseDO
- Des (desmin): ISO PMID:27464577
- Dysf (dysferlin): ISO from ClinVar PMID:11468312
- Dzip1 (DAZ interacting zinc finger protein 1): ISS from MouseDO
- Ecel1 (endothelin converting enzyme-like 1): ISO from ClinVar PMID:23236030
- Fbn1 (fibrillin 1): ISO from ClinVar PMID:10874320; ISO PMID:12918850
- Fbn2 (fibrillin 2): ISO from ClinVar PMID:28492532
- Flna (filamin A): ISO PMID:24243761
- Kcne1 (potassium voltage-gated channel subfamily E regulatory subunit 1): ISO from ClinVar PMID:19716085
- Lmcd1 (LIM and cysteine-rich domains 1): ISO from CTD PMID:26301497
- Ltbp3 (latent transforming growth factor beta binding protein 3): ISO from CTD PMID:25899461
- Mecom (MDS1 and EVI1 complex locus): ISO from ClinVar PMID:25741868
- Mks1 (MKS transition zone complex subunit 1): ISO from ClinVar PMID:16415886
- Pkd1 (polycystin 1, transient receptor potential channel interacting): ISO from ClinVar PMID:25741868
- Plau (plasminogen activator, urokinase): ISO PMID:15262029
- Poc5 (POC5 centriolar protein): ISO from ClinVar PMID:25642776
- Rps6ka3 (ribosomal protein S6 kinase A3): ISO from ClinVar PMID:25741868
- RT1-CE13 (RT1 class I, locus CE13): ISO PMID:8894996
- Slc39a13 (solute carrier family 39 member 13): ISO from ClinVar PMID:25741868
- Sos1 (SOS Ras/Rac guanine nucleotide exchange factor 1): ISO from ClinVar PMID:17143285
- Surf1 (SURF1, cytochrome c oxidase assembly factor): ISO from ClinVar PMID:10443880
- Tab2 (TGF-beta activated kinase 1/MAP3K7 binding protein 2): ISO from ClinVar PMID:25741868
- Tgfbr1 (transforming growth factor, beta receptor 1): ISO from ClinVar PMID:10025408
- Tgfbr2 (transforming growth factor, beta receptor 2): ISO from ClinVar PMID:25741868
- Tnxb (tenascin XB): ISO from ClinVar PMID:25741868
- Tshr (thyroid stimulating hormone receptor): ISO PMID:10199795

Genes annotated directly: ISO from ClinVar (5):
Hcfc1, Nsun2, Slc17a5, Tcf12, Trps1

Further genes annotated to more specific terms (2):
Col2a1, Sh3pxd2b

Identifier: DOID:988
Synonyms: Barlow's syndrome; Barlow syndrome; click murmur syndrome; click-murmur syndromes; floppy mitral valve; floppy mitral valves
Parent terms: is a mitral valve disease; is a Heart Valve Prolapse
Child terms with annotated genes: X-linked cardiac valvular dysplasia (1); Frank-Ter Haar syndrome (1); Myxomatous Mitral Valve Prolapse 2 (1); MASS Syndrome (2); Myxomatous Mitral Valve Prolapse 3 (1)
